# ZNF503 (zinc finger protein 503)

Organism: Homo sapiens
Source: ChEA3 tissue library, brain
Content: genes co-expressed with the factor in samples of this tissue

Co-expressed genes (300):
RPS13, CTB-63M22.1, RPL11, RPL10A, NOP53, RPS2, RPL28, RPL36, RPL17, NACA, RPL22, RPS17, RPS16, RPL13, RPL13A, IGDCC3, AC016739.2, RPL38, IGF2BP1, RPS21, RPL12, RPS23, RPL18, RANBP1, RPS8,
PABPC1, RPS20, HOXB2, PCBP2, RPL35A, RPL35, ANP32B, RPS26, RPL32, RPL23, RPL24, RPLP2, ZNF90, RPL6, RPL7A, RPL27, RPSA, TSPAN18, RPS25, PABPN1, RP11-36C20.1, HNRNPM, YBX1, BTF3, POU3F2,
HNRNPD, RPL14, RPLP0P2, FAU, RP11-621K7.1, AC010970.2, H3-3A, RP11-864N7.2, RPL37A, RPL37, RPS12, RPS10, MDK, AC018738.2, HES5, MTA1, RPL17-C18orf32, AC006386.1, AC012005.1, RPS6, ATP5F1AP2, PTBP1, SNRPF, NACA4P, RPS19,
FAM110A, RPL27A, AC090498.1, RPS28, RPL19, EIF3F, CRABP2, RPL18A, FBL, LSM4, RPL30, GLRX5, MSI1, RPL31, UBE2I, TCF3, RPS24, TKT, RACK1, SOX3, SMARCD1, ACKR3, LRRC75A, RPS29, RPL23A,
HNRNPAB, RPS5, RPL36A, GATC, SLC25A3, HES4, COX5A, HMGN1, RPS15, UBA52, IRX3, RPS7, ANKRD19P, RP11-452G18.2, PCBP1, EEF1B2, SELENOH, SNRPD1, CCNK, NME2, SNRPA, RPL3P4, RPS18, RPL26, NACA2,
AC107983.4, EIF5AL1, YIPF2, LIPH, CENPV, C1QBP, LOC102724594, COX7C, RPS27, ZFP36L1, GADD45GIP1, RP11-314A20.1, RPS12P5, RPL36AL, NUCLEOLIN, HOXB3, RP11-691N7.6, BRD4, TYMS, RGMA, TMA7, RPL12P38, RP11-11A9.1, NPPC, RAD9A,
RPS3, UGT2B24P, RPL10, CIMIP2A, PHB2, RPL36A-HNRNPH2, SERBP1, DEFA9P, ODC1, RPL5, TMEM258, FUS, PRMT1, AC073850.6, RP11-616M22.10, PIGL, RP11-123G9.1, RP11-290O12.1, AC092566.1, MEX3A, RP11-357E16.1, RP11-170L3.2, EEF1A1P40, RPL9P15, RP11-449D8.3,
RP3-476K8.4, IGKV6D-41, ATP5MG, AC010492.4, KHDRBS1, MED15P4, SNRPC, CHEK2P5, RP11-160C18.4, UGT2A3P7, RP11-182J1.11, RP11-369K17.2, DTX4, CTA-85E5.7, RP11-111E14.2, MTND5P34, NPAP1P7, ZBED1P1, RP11-138A23.1, OR7L1P, SLC29A4P2, OR51A9P, IGKV6D-21, AC006022.4, NAMPTP3,
PRYP4, RP11-63N3.2, CYP2A7P1, OR2A41P, RP13-77O11.8, SSX15P, RPEP6, KRTAP4-2, RP11-265D20.1, RPL4, RP11-541H12.1, AC074033.1, AC073135.7, SEPTIN14P13, SEPTIN14P3, SEPT14P9, RP4-630C24.1, FCF1P9, AZU1P1, AC151960.1, RP11-467L19.6, RP11-1137G4.5, CTD-2206N4.1, CYP46A4P, MRPS36P2,
RP11-38O23.7, PIEZO1P1, RP11-598D12.5, RP5-1014O16.1, RPLP1, RP11-31A23.1, ELOCP15, ELOCP8, RP11-73B8.3, DEFB110, RP11-726G23.10, KRTAP19-3, RP11-359P14.3, CSTP2, RP11-723C11.2, CTC-233O10.1, RP11-762N20.1, CTD-2151L9.2, RP11-23E10.5, LL22NC03-48A11.14, RP4-724P12.2, RP11-317O24.3, USP9YP15, RP11-450H5.4, RP5-1014O16.9,
LCE3E, IL6RP1, IGLVIV-65, DEFB107A, UGT1A13P, B3GNTL1P2, RP5-905H7.4, AC004062.2, ZNF736P4Y, RP11-485B17.3, AC087499.8, RP11-61D1.2, TRBV22OR9-2, RP11-529A4.10, AC010184.1, RPL35AP12, TRAJ60, PRYP1, NTF6A, AC097499.2, CTD-2331H12.9, DUX4L8, RP1-107N3.2, RP11-413N13.1, RP11-338I24.1,
RP11-221H10.1, DUX4L12, TRAJ44, GS1-345D13.1, SRSF9, OR6C69P, USP9YP17, RP11-552J9.13, FAM8A5P, AC015818.6, OR9G4, IGHV3OR16-6, RP11-433B3.1, AC053503.2, RP11-109F19.1, ENPP7P13, CYB5AP5, RP11-344N17.2, RP13-34L8.8, RP11-121C1.1, IGLV3-6, RP11-539E17.3, RP11-1324A7.2, RP11-213L8.1, AC114755.2
